RELL2
Homo sapiens, Enrichr library Enrichr Submissions TF-Gene Coocurrence

Set type: genes that most often occur with a transcription factor in gene lists submitted by users
Resource: http://amp.pharm.mssm.edu/Enrichr

Genes (299):
SNAP25, DLGAP3, CHAC1, FBXL16, HPCAL1, CHGB, GADD45A, EFHD2, SYNGR3, NCDN, CACNB3, THY1, POLR1G, MAPK8IP1, GPRIN1, GDF15, VSNL1, MYC, GABARAPL1, PCDH1, SV2A, DNM1, CPLX1, SCAMP5, PHLDA1,
TESC, SLC4A3, CRYAB, RGS4, LRIG1, BICDL1, MAPK11, ASNS, LRP8, THBS1, SLC3A2, IQSEC1, TRAF3, ANK1, RHOB, SERPINB8, EEF1A2, OLFM1, MRTFA, ATF3, MELTF, UCHL1, MRPL41, CEBPB, STARD10,
ETV4, LGALS1, ID1, ADGRG1, FSCN1, ABCB1, CHCHD10, CDKN1A, SMOX, HMOX1, SCN1B, CEND1, FADS1, PRG2, GRIN1, HOOK2, MAPT, ID3, VSIG2, EPHB6, ALDOC, ASS1, SPP1, GPI, SLC2A1,
MATK, RAB26, LINGO1, PDPK1, DBP, SMIM29, ITPR1, PRKCZ, LGALSL, TXNIP, ADAP1, UNC5A, SNPH, RAB3A, DPYSL3, B4GALNT1, TNFRSF12A, PLD3, SEMA7A, CPAMD8, MLF2, CLSTN3, DPYSL2, DCLK1, TINAGL1,
DIRAS1, MGLL, PLK3, ARC, TGM2, SLC2A6, MT2A, SMPD3, ROGDI, SLC16A3, DUSP1, SNCB, PCSK1N, GDAP1, PPFIA3, RTN2, FANCA, IER3, JPH3, HMGA1, BRSK2, GAD1, CAMK2N1, HR, GRN,
HSPB1, SYT7, EGR1, DDIT4, TRPM2, NPDC1, PTP4A3, GADD45B, RNF208, KIF21B, TUBB2A, STX1A, CCND1, STMN3, LY6E, IRF7, GSN, NEURL1, SLC2A3, CA2, TM7SF2, CCDC92, PSD, SLC7A11, HBEGF,
KLF9, ASPHD1, PHLDA2, PDE2A, STAC2, TUBA4A, CAMK2B, CHPF, ITM2C, ACHE, MAPRE3, SH2D5, PFKP, NEFH, APLP1, SERPINE2, RAP1GAP2, MREG, ATP1B1, PODXL2, ACOT7, CKB, LPAR1, VGF, SORL1,
SYP, FZD9, TUBB3, HYAL1, FOS, ICAM5, TMEM132A, ARL4C, PRNP, HCN2, CHGA, SCG2, FCHSD1, CNIH2, CXCL10, VEGFA, ADM, BHLHE40, RTN4R, CORO1A, CORO2A, JUNB, NCOA3, RASD2, S100G,
PACSIN1, TMEM198, KCNC4, TRNP1, RAP1GAP, CHEK2, KLC2, BCL6, SLC7A5, NR4A1, FBXO2, GADD45G, SULT4A1, PXDN, DNPEP, LMTK3, L1CAM, SYN1, HHAT, NPPC, SLCO4A1, CADPS2, SPOCK2, UNC13A, POLR2D,
DUSP5, PKN1, TMEM158, HES6, PITPNM1, OGDHL, HOOK1, ENO2, CSPG5, AURKB, CRMP1, ITGB4, SGK1, KCNAB2, AKAP12, SNCG, ADGRB2, RIMKLA, HAGHL, ZYX, SPOCK1, PRKCSH, FASN, CYFIP2, CAMK2N2,
KCNH2, NEFL, UPP1, PGF, RUNDC3A, CTXN1, MRPS12, PKM, ATP1A3, NRGN, LHFPL3, PCDHGA5, NRXN2, CHD6, DLC1, STXBP1, SEZ6L2, CACNA1A, CELSR1, ENC1, APOE, ETV5, KIF5A, KCNC3, JUN,
PFKFB3, CSTB, PCDHB16, LGALS3, CDK5R1, FOSL2, PANX2, INA, NDRG1, MAPK8IP2, SYT1, CELSR3, FBXO41, DDR2, KIFC2, SOAT2, DISP2, SLC43A2, NDRG4, PGBD5, NECAB3, VAMP1, STMN2, PRKAR1B
